# larval abdominal segment 4

Organism: Drosophila melanogaster
Source: FlyBase phenotype annotations (phenotypic class, or the anatomical structure affected)

Any abdominal segment 4 of the larva.

Genes whose perturbation gives this phenotype (10):
- ph-p (polyhomeotic proximal): ph-p<410> PMID:12007422
- Pcl (Polycomblike): Pcl<1> (germline clone); Pcl<1>; Pcl<1> (ectopic)
- Pc (Polycomb): Pc<15> PMID:12007422
- sxc (super sex combs): sxc<1>
- E(z) (Enhancer of zeste): E(z)<32> (maternal effect, heat sensitive) PMID:2341036
- Sce (Sex combs extra): Sce<1> (germline clone)
- Abd-B (Abdominal B): Abd-B<Mcp-B116> PMID:12007422
- Scm (Sex comb on midleg): Scm<1> (germline clone); Scm<1> (ectopic); Scm<1>; 1 more
- hry (hairy): hry<25> PMID:17246301; hry<i22> PMID:17246301; hry<1> PMID:17246301; 1 more
- Ubx (Ultrabithorax): Ubx<bxd-266>; Ubx<bxd-68>

Further genes annotated to more specific terms (78):
- Hsc70-4 (Heat shock protein 70 cognate 4)
- oc (ocelliless)
- spi (spitz)
- vcg
- scw (screw)
- Cdk4 (Cyclin-dependent kinase 4)
- if (inflated)
- cnc (cap-n-collar)
- arm (armadillo)
- N (Notch)
- Gug (Grunge)
- gsb-n (gooseberry-neuro)
- gsb (gooseberry)
- smo (smoothened)
- vah
- nej (nejire)
- Fas3 (Fasciclin 3)
- ap (apterous)
- drl (derailed)
- spdo (sanpodo)
- Egfr (Epidermal growth factor receptor)
- mys (myospheroid)
- ptc (patched)
- Dsp1 (Dorsal switch protein 1)
- btd (buttonhead)
- ftz (fushi tarazu)
- pros (prospero)
- Kr (Kruppel)
- Ras85D (Ras oncogene at 85D)
- insc (inscuteable)
- Stat92E (Signal-transducer and activator of transcription protein at 92E)
- lola (longitudinals lacking)
- vn (vein)
- hop (hopscotch)
- drk (downstream of receptor kinase)
- hh (hedgehog)
- LanA (Laminin A)
- Su(dpp)YE10 (Su(dpp)YE10)
- Dr (Drop)
- D (Dichaete)
- Tig (Tiggrin)
- Ino80 (INO80 complex subunit)
- fs(2)mel4 (female sterile (2) maternal effect lethal 4)
- aos (argos)
- slp2 (sloppy paired 2)
- CycE (Cyclin E)
- bcd (bicoid)
- dome (domeless)
- pnt (pointed)
- Sos (Son of sevenless)
- abd-A (abdominal A)
- vvl (ventral veins lacking)
- prd (paired)
- ato (atonal)
- eve (even skipped)
- dsh (dishevelled)
- por (porcupine)
- hth (homothorax)
- rho (rhomboid)
- nkd (naked cuticle)
- en (engrailed)
- fs(2)mel2 (female sterile (2) maternal effect lethal 2)
- nanos (nanos)
- htl (heartless)
- ab (abrupt)
- Nrg (Neuroglian)
- tkv (thickveins)
- gcm (glial cells missing)
- pon (partner of numb)
- sgg (shaggy)
- rib (ribbon)
- slp1 (sloppy paired 1)
- wg (wingless)
- cype (cyclope)
- tin (tinman)
- pck (pickel)
- numb (numb)
- kn (knot)

Identifier: FBbt:00001751
Parent terms: is a abdominal segment 4; is a larval abdominal segment A2-7
Child terms with annotated genes: anterior dorsal histoblast nest abdominal 4 (1); posterior dorsal histoblast nest abdominal 4 (1); ventral histoblast nest abdominal 4 (1); spiracular histoblast nest abdominal 4 (1); abdominal 4 lateral monoscolopidial chordotonal organ lch1 (2); abdominal 4 lateral pentascolopidial chordotonal organ lch5 (18); abdominal 4 lateral trichoid sensillum lh1 (1); abdominal 4 lateral trichoid sensillum lh2 (1); abdominal 4 lateral campaniform sensillum lc1 (1); abdominal 4 ventral monoscolopidial chordotonal organ vch1 (7); abdominal 4 ventral denticle belt (47); hypodermal muscle of larval abdominal 4 (24); larval abdominal 4 neuromere (1)
